ocular hyperemia
Homo sapiens, Harmonizome dataset DISEASES Text-mining Gene-Disease Association Evidence Scores

Set type: disease
Association: gene-disease associations from automated text-mining of biomedical literature
Measurement: association by text-mining

Genes (7):
MPIG6B, IGF2, IGFBP3, PRTN3, IFNB1, CD40, IGF1
